# trigeminal neuralgia

Organism: Xenopus tropicalis
Source: Alliance of Genome Resources disease annotations
Evidence codes: IEA electronic annotation

A syndrome characterized by recurrent episodes of excruciating pain lasting several seconds or longer in the sensory distribution of the TRIGEMINAL NERVE. Pain may be initiated by stimulation of trigger points on the face, lips, or gums or by movement of facial muscles or chewing. Associated conditions include MULTIPLE SCLEROSIS, vascular anomalies, ANEURYSMS, and neoplasms. (Adams et al., Principles of Neurology, 6th ed, p187)

Associated genes (4):
- ntrk2 (neurotrophic receptor tyrosine kinase 2): marker via orthology, IEA based on Ntrk2 (Rno)
- bdnf (brain-derived neurotrophic factor): marker via orthology, IEA based on Bdnf (Rno)
- cdk5 (cyclin-dependent kinase 5): implicated via orthology, IEA based on Cdk5 (Rno)
- cdk5r1 (cyclin-dependent kinase 5, regulatory subunit 1 (p35)): marker via orthology, IEA based on Cdk5r1 (Rno)

Identifier: DOID:12098
Synonyms: epileptiform neuralgia; epileptiform neuralgias; Fothergill disease; Idiopathic Trigeminal Neuralgia; idiopathic trigeminal neuralgias; Secondary Trigeminal Neuralgia
Parent terms: is a syndrome; is a trigeminal nerve disease
